alpha-mannosidosis
Homo sapiens, Alliance of Genome Resources disease annotations

A lysosomal storage disease that has material basis in deficiency of the alpha-D-manosidase enzyme resulting in the impairment of cell function from a build up of complex sugars derived from glycoproteins in the lysosome.

Identifier: DOID:3413
Synonyms: alpha-D-mannosidosis; alpha mannosidase B deficiency; alpha-mannosidase deficiencies; alpha-mannosidase deficiency; alpha-Mannosidoses; alpha-mannosidosis, type I
Parent terms: is a Mannosidase Deficiency Diseases
Evidence codes: IAGP association of genotype and phenotype; IEA electronic annotation

Associated genes (1):
- MAN2B1 (mannosidase alpha class 2B member 1): implicated via orthology, IEA based on Man2b1 (Mmu) | implicated, IAGP
